ectopic hypodermis
Caenorhabditis elegans, WormBase phenotype annotations

Animals exhibit one or more hypodermal cells in locations not normally found in controls.

Identifier: WBPhenotype:0002495
Parent terms: is a ectopic cell; is a tissue phenotype

Genes whose perturbation gives this phenotype (3):
- mex-3 (Growth-regulating factor;K Homology domain-containing protein): (RNAi) WBPaper00025033
- wrm-1 (Armadillo repeat-containing protein wrm-1): (RNAi) WBPaper00025033
- lit-1 (Serine/threonine kinase NLK): (RNAi) WBPaper00025033
